Osteoclast Activation in Psoriatic Arthritis
Homo sapiens, Enrichr library Elsevier Pathway Collection

Set type: genes taking part in a curated pathway
Resource: http://www.transgene.ru/disease-pathways/

Genes (47):
ACP5, AKT1, BIRC2, BIRC3, CBL, CHUK, CSF1, CSF1R, CTSK, ELP1, GSN, IKBKB, IKBKE, IKBKG, IL1A, IL1R1, IL1RAP, IL6, IL6R, IL6ST, IRAK1, IRAK4, JAK1, JAK2, MAP3K7,
MMP9, MYD88, NFATC1, NFKB1, NFKB2, NFKBIA, PTK2B, REL, RELA, RELB, RIPK1, SRC, STAT1, STAT3, TAB1, TAB2, TNFRSF11A, TNFSF11, TRAF2, TRAF5, TRAF6, XIAP
